Organism: Homo sapiens
Source: UniBind robust binding sites (part 6 of 14)
Method: ChIP-seq peaks with a well-placed motif match, within 1000 bases of a transcription start site; from most of the collection's experiments

Genes with a site, most supported first, continued:
ENSG00000255727, GXYLT1, ACVR1B, PTGES3, ENSG00000256835, RLIG1, OAS2, AL137139.2, SPTSSA, ENSG00000271423, GALC, LINC02292, CLMN, KLF13, ENSG00000288808, ENSG00000166104, SNRPA1, SNRPA1-DT, OR2C1, IGHV3OR16-9, MAF, SMIM48, ENSG00000264029, PEX12, KLHL11,
LOC124904009, RNVU1-34, LINC01970, AP005203.1, CDC34, GPX4, CLPP, AC011491.3, ICAM5, AC010422.2, GNG14, ENSG00000267245, ZNF575, AC018755.5, MTIF2, EIF2AK3-DT, PGM5P4-AS1, BFSP1, CSTP2, BX640515.1, IFNGR2, POFUT2, CIMAP1B, CACNA2D2, AC016931.1,
LEF1, RETREG1, FBN2, TMEM170B, ZSCAN23, TAPBP, IP6K3, KIF6, ACAT2, SOD2-OT1, LOC100422519, ENSG00000233225, MAGI2-AS3, MIR4467, DPP6, SET, RNF208, TMSB4X, FTX, ENSG00000277922, MIB2, AL691432.2, LRRC47, GPR153, ENSG00000284623,
C1orf50, ENSG00000283580, ENSG00000236200, LRRC7, AK5, SLC22A15, ENSG00000234283, ENSG00000206828, FALEC, S100A10, PRCC, C1orf21-DT, DISP1, WDR26, CCSAP, BMI1, ZNF37A, ENSG00000283930, ZNF485, CAP1P2, MAPK8, HK1, CHCHD1, ENSG00000288823, ANXA11,
PLCE1, LSP1, ENSG00000273677, TKFC, DDB1, FADD, RAB30-DT, ENDOD1, MIR1260B, RPS25, TRAPPC4, ENSG00000283704, ENSG00000257906, TARBP2, ATP5F1B, NTS, CHPT1, RNF10, LOC128071547, GTF2H3, EIF2B1, GJB2, F10, AL161756.1, PRIMA1,
MIR6765, CRIP2, GCOM1, MYZAP, MYO1E, SH2D7, ABHD17C, MCRIP2, SMG1P3, TAOK2, FUS, NLRC5, AC027682.6, AC009097.4, CTNS, SHPK, ENSG00000262304, POLDIP2, VMA12, ENSG00000258924, CASC3, AQP4, REEP6, PLIN5, AC005339.1,
RTBDN, MYO3B-AS1, SP5, AC013468.1, BMPR2, EYA2, PES1, SLC12A8, TFDP2, SPOCK3, AC022113.1, GIN1, PPIP5K2, SEPTIN8, PCDHGB5, EEF1E1, ENSG00000265818, H2BC2P, H2AC2P, TAF8, TMEM14A, TCF21, DYNLT1, WTAP, ENSG00000234356,
FIGNL1, ENSG00000290114, BCAP29, AC004839.2, ENSG00000004866, AASS, TRBV7-9, ENSG00000289603, EIF3E, BNC2, KLHL9, RAD23B, OFD1, TRAPPC2, INGX, HMGB3, AL589739.1, AL139424.3, GMEB1, AL050343.2, CD1D, PIGM, RABGAP1L-DT, FLVCR1, FLVCR1-DT,
EDARADD, ECHDC3, CCNY, ENSG00000271335, ENSG00000234026, OAT, CRACR2B, CD151, SELENOH, ENSG00000254732, PLAAT3, CCDC81, ACAD8, THYN1, TULP3, RNU4-67P, AC023511.1, LOC100420981, LMBR1L, SETD1B, LINC01089, MIR2276, ENSG00000234535, GUCY1B2, RPS4XP16,
TMEM253, MRPL52, AL139023.1, NAA30, PPM1A, PNMA1, ENSG00000258876, GPR68, ENSG00000175779, SLC12A1, MYEF2, CTXN2, MNS1, IREB2, SMIM22, LOC100419016, RNF227, AC104024.3, ENSG00000264148, ENSG00000266865, LOC107984974, ASB16, NFE2L1-DT, YPEL2, RNU6-450P,
CSH2, ARMC7, CSNK1D, THOC1, ENSG00000263884, MYL12B, MYL12-AS1, PMAIP1, SAFB2, SAFB, PPAN, PPAN-P2RY11, ICAM4-AS1, AC018761.4, RHPN2, NDUFAF7, CEBPZ, HK2, GALNT13, TRIP12, FBXO36, ENSG00000279164, ADA, ENSG00000130703, AJ009632.1,
IGLV7-43, THUMPD3, AC026191.1, NR2C2, NEK10, AC099535.2, XCR1, SERPINI1, NPFFR2, AC131944.1, MCUB, TMEM184C, ENSG00000251298, ENSG00000249359, LINC02057, ENSG00000250602, FCHSD1, FUT9, CDC40, ENSG00000232618, FAM20C, PON3, ENSG00000290101, ENSG00000234418, CUL1,
RBPMS, ENSG00000253688, PCMTD1, NUDCD1, ENY2, MIR27B, PNPLA7, SMS, ZCCHC12, XIAP, MORN1, RER1, MIR6728, RBBP4, TSLIG1, NENFP1, JUN, CACHD1, TTLL7, NGF, PEX11B, ENSG00000274020, ENSG00000280649, ENSG00000285062, RPRD2,
OAZ3, PGLYRP4, CLK2, PMF1, PMF1-BGLAP, ATF6, ATF6-DT, IRF6, ENSG00000289700, PYCR2, ENSG00000255835, ENSG00000223393, SYNPO2L-AS1, SORBS1, EMX2, MIR3161, SSRP1, LIPT2, LIPT2-AS1, MSANTD4, AP001267.2, AC023509.3, STAT2, MIR3913-1, BLTP3B,
BLTP3B-DT, RNF31, FBLN5, ARHGAP11B-DT, ARHGAP11B, SPINT1, SPINT1-AS1, TMOD2, TBC1D2B, SEPTIN12, ARL2BP, GLOD4, MRM3, PITPNM3, ZNF207, MIR632, ATP5MC1, TLK2, AC087741.1, ENSG00000287737, ENSG00000267756, S1PR2, AKAP8, MYO9B, FBXO27,
ZFP36, ZNF45, DNAJC27, DNAJC27-AS1, TRMT61B, ENSG00000119812, COMMD1, RNF103, MIR4783, FAM168B, ARL6IP6, PRPF40A, DLX1, NAB1, ZHX3, SAMD10, ENSG00000184012, AP006748.1, COL18A1, AP1B1P1, POLR2F-AS1, A4GALT, RPS25P10, CMTM8, AC097639.1,
AC092943.2, ATP11B, ENSG00000240063, ZBED11, ENSG00000288606, ENSG00000250339, SLC9B2, PLA2G12A, LINC02199, RETREG1-AS1, GOLPH3, ENSG00000272086, DMXL1, ACSL6, MRNIP, MRNIP-DT, H4C9, FUT9-DT, TSPYL1, AL354892.1, EIF3B, AGMO, GUSB, CLIP2, AC000120.1,
PMS2P1, ENSG00000290682, ST7-OT4, SLC37A3, RBPMS-AS1, ADGRA2, ENSG00000228801, SNX16, LINC02235, TOP1MT, EEF1D, TOR1B, ENSG00000148362, MAGED2, TENT5D, CHMP1B2P, AL645608.7, CAMK2N1, ENSG00000233246, EPHA10, AL691459.1, JAK1, MTF2, UBAP2L, LTAP1,
DHX9, ENSG00000287808, GALNT2, ZNF695, IDI1, UCN3, AIFM2, ASCC1, ANAPC16, ENSG00000215086, TNKS2, TNKS2-DT, SFXN3, DEAF1, CD81-AS1, ENSG00000278822, CKAP5, LRP4-AS1, AHNAK, BBS1, AP003419.2, ENSG00000242444, NCAPD2, MRPL51, MIR3198-2,
MIR3913-2, ARL1, ALDH2, PSME2, ENSG00000259529, SNX6, BRMS1L, AL162311.3, MIA2, MIA2-AS1, FBXO33, LOC105370460, TMEM229B, SNORD115-20, WHAMMP4, ENSG00000289083, ENSG00000289397, ARHGAP11A, ENSG00000262728, ARHGAP11A-SCG5, AC026770.1, TMOD3, ENSG00000286696, MCTP2, ENSG00000280137,
KRABD5, ENSG00000260537, DVL2, VEZF1, ENSG00000280233, SUMO2, LOC105274304, ZNF709, ENSG00000269755, IL12RB1, RPSA2, URI1, SPINT2, PLD3, CYP2T1P, A1BG-AS1, ITGB1BP1, LDAH, ENSG00000277498, CNRIP1, WDSUB1, ENSG00000228507, AC006460.2, AC064836.3, MRPL44,
KIF1A, LINC01260, AL118522.1, PTPN1, AL357033.3, SYNJ1, PAXBP1-AS1, ENSG00000223768, ENSG00000273244, RTCB, AL031587.3, TOB2, ENSG00000289841, THUMPD3-AS1, SYN2, TOP2B, LINC01988, HESX1, ZDHHC23, AC128687.2, EIF5A2, AC061708.1, RNU6-821P, GUF1, ENSG00000289034,
CXXC4-AS1, TIFA, AC074344.2, CFAP97, IPO11, SLF1, KIAA0825, AC025766.1, SNX24, CNOT6, GMPR, RN7SKP116, LOC100422671, SF3B5, ENSG00000226032, NOD1, EGFR-AS1, CRCP, ENSG00000290090, ENSG00000287815, PUS7, BPGM, ENSG00000290357, ENSG00000251396, BHLHE22-AS1,
ZNF704, RGS22, DPYS, ENSG00000271698, GLDC, ENSG00000289725, AL354861.3, NAIF1, UBAC1, DPP7, TPRN, SHROOM2, COX7B, VWA1, ZBTB40, FGR, ZMPSTE24, ENSG00000259943, TRIM17, MAP3K21, LOC124904553, PIP4K2A, AL359532.1, EPC1-AS1, ZNF248,
ENSG00000236514, ZNF33A, ZNF365, ENSG00000285837, LOC283045, PCBD1, ZNF503-AS1, PANK1, ADD3, ADD3-AS1, MKI67, MUC5B, CNGA4, ELMOD1, RPLP2P4, SPATS2, ENSG00000179899, LOC390332, DLEU2, GPR135, AVEN, GALK2, USP3-AS1, IL4R, AC106739.1,
INO80E, ZNF646, KCNG4, TTC19, NF1, MIR4733HG, USP32, GRB2, UTS2R, SMCHD1, RPRD1A, FAM174C, FZR1, WDR83OS, ENSG00000269590, FFAR3, AXL, PAFAH1B3, PRR19, SPACA6, CPSF3, E2F6, SELENOI, ENSG00000230118, PLEKHH2,
MIR4780, NPAS2, EPB41L5, NR4A2, ZNF385B, MIR1258, SF3B1, HSPD1, ATG4B, ENSG00000274173, RALY, RALY-AS1, KCNK15, TIAM1, ENSG00000223799, IL10RB, PRODHLP, TNRC6B, SETMAR, MIR4442, PLSCR1, ARHGEF26, RGS12, GMPSP1, SLC34A2,
AC126768.3, BTF3, ENSG00000272525, ATG10, AL662797.1, ARFGEF3, ENSG00000249141, PDE1C, ADCY1, ENSG00000234338, GNB2, REPIN1, AC004863.1, ZFAT, RHPN1, RHPN1-AS1, MROH6, UHRF2, KDM4C, IL11RA, GDA, AL772202.1, AL359710.1, GNG10, SLC25A25,
SPTAN1, LOC101929270, RAB9A, TXLNG, CMC4, BRCC3, MTCP1, TMEM222, C1orf94, PTGER3, AL450992.1, AL513523.4, SMYD2, GGPS1, ENSG00000227236, LOC124902388, MCU, TSPAN14, PYROXD2, CACUL1, C11orf58, MS4A10, INCENP, AP002793.1, CTTN,
ENSG00000246889, MRE11, ANKRD49, ENSG00000243507, BLOC1S1, ENSG00000258311, DTX1, CHFR, ENSG00000236617, ENSG00000289235, SUPT20H, ENSG00000230142, ENSG00000235280, IGHV7-4-1, SHF, FBN1, RNU5A-1, SCAMP5, TLNRD1, AC048382.6, POLG, POLG-DT, XPO6, CA5AP1, SMPD3,
ZFHX3, SMG6, OR1E2, STARD3, KRT19, BRCA1, NBR2, FOXK2, RNA5SP451, ZNF77, SLC25A41, EVI5L, YIPF2, TIMM29, ZNF432, AC011468.5, ENSG00000279611, ADGRF3, FAHD2B, ENSG00000279791, ERCC3, AC068282.1, TOP1, CTSZ, LINC01692,
SPECC1L, SPECC1L-ADORA2A, MFNG, DDX17, EFHB, APPL1, MIR6826, SMC4, PRKCI, ENSG00000287331, USP46, USP46-DT, GRIA2, ENSG00000177738, SETD9, PDE4D-AS1, DIMT1, TICAM2, ENSG00000249249, FNIP1, ENSG00000273217, ENSG00000279584, ENSG00000231585, ENSG00000281938, AC113410.4,
TXNDC15, AC008406.2, ADAMTS2, LY86, SLC17A1, ZFP57, NCR3, KCNK17, POLR1C, SYNCRIP, LINC02541, RAET1G, MRPL18, CARD11, TRGV10, ENSG00000289366, DLX6, AC092849.2, UFSP1, SRPK2, GIMAP2, ERICH1, ENSG00000250752, CCAR2, ENSG00000289095,
PGM5P2, PTRH1, MED22, RPL7A, TENM1, ENSG00000232599, ENSG00000291054, SLITRK4, ENSG00000289610, ENSG00000225011, LEPR, HSD17B7, BLACAT1, DHTKD1, AL353796.1, ENSG00000290535, SEPTIN7P9, IPMK, LRRC56, CORO1B, RNU6-1123P, ENSG00000289093, ENSG00000291289, KRAS, ENSG00000257464,
KRT18, SNORD59A, LOC100129589, PUS1, ENSG00000255992, USPL1, TEX26, TEX26-AS1, SLC25A30, ENSG00000251015, EBPL, MRPS31P5, ENSG00000289354, CHAMP1, BCL2L2-PABPN1, SNORD115-21, ENSG00000256951, ENSG00000291058, SLC12A6, ENSG00000260282, ENSG00000240934, SLTM, SHISA9, ENSG00000261459, PLA2G15,
MLKL, FANCA, SRR, TRIM16, MYO15A, SAMD14, TMEM94, AC132938.6, SS18, ENSG00000289543, ALKBH7, DNASE2, AC020934.2, NFIX, SIN3B, ZFP30, PNKP, JOSD2, SMC6, ABHD1, USP34, USP34-DT, ACTR2, ENSG00000273763, AC073046.1,
RN7SL113P, ENSG00000231584, AC092168.2, ENSG00000234177, SEPTIN10, SOWAHC, HS6ST1, RBM43, TYW5, MAIP1, ENSG00000286307, ENSG00000274977, ZCCHC3, AURKA, CSTF1, PRELID3B, AL096828.2, TIAM1-AS1, TMEM191A, SGSM1, TCN2, CCDC134, ENSG00000226142, LOC124905143, IRAK2,
RAB5A, ENSG00000271943, ENTPD3, ADAMTS9, LOC105377155, ALCAM, HMCES, AC137695.3, PPP2R3A, SLC49A3, NOP14, GRK4, YTHDC1, CXCL13, ENSG00000251523, MYOZ2, ENSG00000249116, ENSG00000250715, ENSG00000274832, SSBP2, HSPA4, EIF4EBP3, ADRB2, ENSG00000249669, AL139095.5,
TBC1D22B, TMEM217, TMEM217B, ZNF318, ENSG00000287055, USP45, AC004895.1, HOTAIRM1, ENSG00000276528, STARD3NL, RPL35P5, AC211476.2, MAGI2, H2BK1, AC107373.3, MIR6876, IDO1, AC007991.2, AC103952.1, EMC2, DSCC1, RCL1, ADAMTSL1, BX255923.1, GOLGA1,
ANGPTL2, DKFZP434A062, GRIN1, PDK3, ITM2A, RPL18AP14, EOLA1-DT, ENSG00000241489, MRPL20, TRNP1, TRIT1, AL691520.1, NEGR1, ENSG00000289612, AL592424.1, SEMA4A, SFT2D2, RGL1, EDEM3, PROX1-AS1, SDE2, ENSG00000289341, ENSG00000272562, ENSG00000229751, TRDMT1,
AC022387.2, PSAP, NT5C2, XPNPEP1, TAF10, MIR6124, RCN1, CD59, OR10AF1P, SLC43A3, AP000879.2, CREBL2, COL2A1, SYT1, NDUFA12, AL138708.1, DHRS12, ENSG00000231856, LIG4, SOS2, DICER1, DICER1-AS1, MIR370, ENSG00000289049, WDR20,
ENSG00000261265, AC100835.1, POLGARF, VPS33B, VPS33B-DT, AC068831.6, ENSG00000284946, CHD2, ENSG00000279415, ORAI3, ENSG00000261487, AC099521.3, ANKFY1, CNP, SPOP, EIF4A3, ENSG00000279259, MIR1250, CBX3P2, KDSR, KDSR-DT, GADD45B, KHSRP, AC020912.1, SYNE4,
CTU1, CEBPZOS, MAP4K3-DT, CCT4, AFTPH, ENSG00000260101, PPP3R1-AS1, MAP3K2-DT, HOXD11, GLS, ENSG00000289026, ENSG00000289490, ASB1, TP53INP2, SLC2A4RG, ENSG00000223741, ENSG00000273796, GRK3-AS1, DEPDC5, LINC02022, RFTN1, RAD54L2, FILIP1L, TMEM30CP, ARMC8,
SLC25A36, LOC105374191, FAM53A, LINC02506, FRYL, RPS12P9, GC, MANBA, TLR2, NDUFS4, MCCC2, SCAMP1, SCAMP1-AS1, PCDHB8, ENSG00000279472, LINC03219, ENSG00000289559, ENSG00000226068, ENSG00000271793, ZBTB24-DT, TRA2A, HOXA9, PRR15, ENSG00000223813, GLI3,
VSTM2A, OR2AE1, PNPLA8, ST7-AS1, ENSG00000288635, MKLN1, ENSG00000284606, POLR3D, MIR320A, TNFRSF10B-AS1, RNU6-1276P, VDAC3, AC023194.3, NAA35, BBLN, GK, LINC03099, CLCN5, RAB33A, AADACL4, TFAP2E-AS1, AL139289.3, ENSG00000285649, GLIS1, DHCR24,
ENSG00000233203, AC096536.2, SERBP1, GNG12-AS1, SNX27, S100A16, PAQR6, ADIPOR1, FBXO28, AL731533.1, PPP3CB, PPP3CB-AS1, CAMK2G, PLEKHA1, ENSG00000235010, DPYSL4, FUOM, MIR210, MIR210HG, RPLP2, SAC3D1, ENSG00000248903, AP004609.1, CCDC15, CCDC15-DT,
ADCY6, ADCY6-DT, ENSG00000257569, RPL21P18, MRPL42, GLT8D2, RNF34, RNA5SP379, LCP1, CLN5, ENSG00000283208, ZIC2, CHD8, PRMT5, ACTR10, NRDE2, MIR323B, MIR485, MIR668, PPP2R5C, IGHV4-28, TUBGCP4, ZSCAN29, DIS3L, DIS3L-AS1,
ENSG00000261606, ENSG00000259546, MIR6766, LOC105371022, NPRL3, SMG1, ENSG00000260352, KCTD13, ZNF747-DT, NUDT21, OGFOD1, ENSG00000205360, ENSG00000259923, PLLP, HAS3, VAC14, ENSG00000280198, AC104564.3, AC011840.2, ARHGAP23, SCARNA20, AP005264.1, PEAK3, ZNF441, ZNF44,
PAK4, DMWD, PPP1R15A, PFN4, EFR3B, PRKD3, PRKD3-DT, AC017083.1, AC009309.1, RAB3GAP1, LY75, LY75-CD302, HOXD1, HAGLR, MIR7704, ZNF804A, LOC105373780, LOC105372703, MTG2, ENSG00000289537, CBR3-AS1, WDR4, AC004471.2, GRK3, KIAA0930,
BRK1, RBSN, ENSG00000289750, GPD1L, HHATL, LARS2, ILDR1, PPM1L, UTS2B, PDE6B, SCARB2, SMARCAD1, SMARCAD1-DT, FBXW7, TRIM2, SUB1, PRR16, DND1, ARL10, H2AC9P, HLA-DOA, PHF3, HEY2, GRM1, MAFK,
MTURN, PTPN12, ENSG00000273596, SND1, ENSG00000240790, AC005229.4, NEIL2, FNTA, BHLHE22, UBE2W, ENSG00000258677, PCNPP2, MIR3074, MIR24-1, AL353803.5, PHPT1, PAGE4, GPC4, ATP11C, SDF4, ENSG00000290109, PGAM1P11, FBLIM1, IL22RA1, LSM10,
AIRIM, SCMH1, AC093151.8, STIL, AC104454.2, PSMD4, VANGL2, ENSG00000290066, RASSF5, OR14K1, ASB13, CDNF, HSPA14, MSANTD7, KIF5B, CRTAC1, SORCS1, FERMT3, GPR152, CABP4, MRGPRF-AS1, ENSG00000256263, AC087257.1, PFDN5, ENSG00000288663,
AC012464.3, HCFC2, AC145423.2, LINC00563, FBXL3, MYCBP2-AS1, TRAJ50, TRAJ49, SLC35F4, ENSG00000258404, LINC00239, KIF7, ENSG00000258186, PYDC1, PDP2, LINC01229, ENSG00000288554, ENSG00000274114, ENSG00000290366, TVP23B, EIF1P5, ZNF652, ZNF652-AS1, AC005332.1, C18orf32,
AC100778.3, MIR1539, ZNF516-DT, ENSG00000286186, PCSK4, MIR6792, ILF3-DT, DHPS, ENSG00000285589, IQCN, AC005757.1, FAM110C, SEMA4F, EN1, NXPH2, AC009495.2, SESTD1, ENSG00000276828, AC005540.1, AP1S3, DOCK10, AL117335.1, RPS4XP2, OVOL2, HCK,
PXMP4, ENSG00000273154, ENSG00000273047, OPRL1, ATP5PO, RCAN1, AC117394.2, LRRC77P, PSMD2, SDHAP1, MXD4, RNA5SP155, LINC02498, UGT2B15, PRKG2, ARHGAP10, DCLK2, LOC100419851, AC008592.2, TMED7, TMED7-TICAM2, MIR378H, RMND5B, ZNF354C, HDGFL1,
ENSG00000290032, ANKS1A, CDKN1A, AL157371.1, LINC02537, PHIP, AL356776.2, CEP57L1, CDK19, HEY2-AS1, ZBTB2, SUN1, ANKMY2, HDAC9, ENSG00000232492, LOC105375216, GARS1, ENSG00000232445, CALU, LINC00513, KCNH2, WRN, PURG, UBE2V2, PDE7A,
PGM5P3-AS1, ENSG00000284986, APTX, GBA2, RGP1, ENSG00000219149, IDNK, WDR31, AL592301.1, TMEM47, OPHN1, STK26, GABRE, AL357140.4, EIF4G3, AL031005.2, KDF1, ENSG00000279443, HDAC1, SCMH1-DT, MRPL9, ARPC5, MCRIP2P2, SLC30A1, SEPTIN7P13,
ENSG00000291068, ARL5B, KLLN, MLDHR, PANK1-AS1, RBMXL2, TUB, C11orf96, ENSG00000289883, AP003385.3, KCNJ5, P3H3, AC092746.1, DERA, KRT7, ATXN2, MIR4304, FLT3, WBP4, VWA8, VWA8-AS1, CKAP2, CKAP2-DT, NOVA1, NOVA1-DT,
TIMM9, NDUFB8P1, ENSG00000201384, PSMC1, EVL, EXOC3L4, SNORD115-22, COPS2, ZNF598, KCTD5, FLYWCH1, AC010542.2, WDR59, MAFTRR, AC138512.1, ZNF276, URAHP, AC130343.2, PRPF8, DHRS7B, MMP28, PPM1E, RBFOX3, ENSG00000280248, LMNB2,
AP1M1, AC020911.3, AC005387.2, SELENOV, MIR641, ZNF837, GEN1, CAD, EPAS1, AC008280.3, RNU6-548P, CEP68, CCT7, KCMF1, KDM3A, PROM2, SLC25A12, ENSG00000177855, ENSG00000227946, AC007879.4, PIKFYVE, CROCC2, ASXL1, DPM1, LSM14B,
ENSG00000273812, ENSG00000289634, ENSG00000288711, FRG1FP, ENSG00000260924, ENSG00000289481, ASPHD2, ENSG00000276675, MORC2, CSF2RB, ENSG00000261202, ARPP21, HHATL-AS1, PRSS43P, SMARCC1, SUCLG2, SUCLG2-DT, LINC00877, NECTIN2P1, ARHGEF26-AS1, CAMK2N2, CRMP1, WDR1, KLF3, ENSG00000231160,
AFG2A, NUDT6, MYO10, AMACR, ENSG00000289791, AC008940.1, AC093283.1, TH2LCRR, HSPA9, ENSG00000253968, ENSG00000253428, VN1R12P, ENSG00000286974, GPR6, GTF3C6, RN7SL564P, BCLAF1, LOC124901408, TRIL, RALA, CDK6-AS1, ORC5, ENSG00000273571, LOC105375501, MKLN1-AS,
LOC105375523, TMUB1, TNFRSF10B, PLEKHF2, ENSG00000289316, UNC13B, PTPDC1, AL162394.1, MAPKAP1, FAM78A, TSC1, CAMSAP1, PMPCA, ENTR1, CT55, MTMR1, B3GALT6, DFFA, PATJ, LEPROT, ENSG00000213579, PFDN2, NIT1, ENSG00000288723, MASTL,
YME1L1, SLIT1, ZFYVE27, ENSG00000234569, C10orf143, OR51Q1, LDHAL6A, FNBP4, CABP2, RN7SL778P, NRIP2, VSIG10, EEF1AKMT1, GTF2F2, ELL2P3, KLF12, ANG, RNASE4, ENSG00000259171, PSME1, AP4S1, STRN3, AL133299.1, SIX6, ARG2,
RN7SL356P, AL118558.3, ENSG00000289482, ENSG00000224078, FBN1-DT, ENSG00000259467, CHRNA5, ENSG00000279901, ELOB, MIR6126, SNX29, NPIPB2, CCDC92B, PRPSAP2, BLMH, FBXL20, AC005288.1, ENSG00000279036, ENSG00000280122, LOC400622, TMEM105, ROCK1, ILF3, ELAVL3, PPP2R1A,
SF3B6, LOC100271832, SIX2, AUP1, HTRA2, ANKRD36BP2, SDR42E1P5, PROC, MYO7B, ENSG00000279218, PLCB4, PCSK2, AL359511.3, DBNDD2, MOCS3, CYP24A1, ANKRD20A18P, ENSG00000205424, HDHD5-AS1, TTC28-AS1, RNF185, MIR3928, PACSIN2, FANCD2, ENSG00000291078,
RNA5SP131, CISH, CADPS, ALDH1L1, PLCH1, LEKR1, SHOX2, RSRC1, NRROS, ENSG00000288990, JAKMIP1-DT, RASSF6, UBE2D3, MIR3650, MRPS30, KLHL3, NDST1, SERPINB9, AL445309.1, LOC105374974, ENSG00000176933, HLA-H, ENSG00000230521, MIR219A1, RING1,
ENSG00000288751, CDC50A, TMEM30A-DT, MIR4643, CALHM6, MTRF1L, TAGAP, ENSG00000288845, ITGB8-AS1, ENSG00000234336, PLEKHA8, FKBP9, CPSF4, TES, ENSG00000186676, AC006348.1, ENSG00000272192, CPQ, ENSG00000253355, H3P31, UBAP1, ENSG00000224106, SETX, UAP1L1, ZRSR2,
HDAC6, LINC00629, KRT8P6, NLGN4Y, ENSG00000237436, ECE1, ENSG00000271200, KYAT3, RBMXL1, NECTIN4, FAM163A, TSEN15, RAB29, AC119673.1, TRIM67, ITGB1-DT, SLC25A16, NUTM2B-AS1, NUTM2E, CHUK, ENSG00000227492, AC010789.2, KCNQ1OT1, AC011092.3, CCDC34,
SCGB2A1, SRP14P2, AP000943.1, ENSG00000255666, LOC124902744, AP003027.1, SNORD14E, AC025154.1, RAB5B, LOC124902964, UBE2N, ANKS1B, GAS2L3, RFX4, NAA25, TMED2, RNA5SP24, ENSG00000235438, DCAF11, SEC23A, SEC23A-AS1, KLHL28, TOGARAM1, ENSG00000258668, ADAM10,
ENSG00000286897, SMAD6, ENSG00000289998, CLK3, CTSH, GOLGA2P10, KREMEN2, STX4, BBS2, CMTR2, LOC102723786, LDHD, C17orf107, FGF11, TMEM220-AS1, PEMT, AC020558.1, ABCA5, SRP68, LOC105371899, MIR8078, ROCK1P1, PPIAP56, GATA6, ELP2,
SLC39A6, ENSG00000288917, SETBP1-DT, ZCCHC2, ZNF516, SNAPC2, ENSG00000266950, ADGRL1, OR10H1, DDX49, HAPLN4, SCN1B, SUPT5H, C19orf47, POLD1, ZNF175, AC019118.2, CCDC88A, ENSG00000280257, VAX2, DUSP2, SNORD89, RNF149, MAP4K4, MARS2,
STRADB, TRAK2, IFT54, ENSG00000256566, ISM1, ESF1, NDUFAF5, AL356299.2, ENSG00000289236, ENSG00000230212, PRDM15, ADA2, ENSG00000277460, HSCB, TMEM184B, XPC, LSM3, UBE2E2-DT, NKIRAS1, SLC4A7, GLB1, TMPPE, RPL18AP9, SELENOK, ENSG00000289063,
CHMP2B, MORC1, ALDH1L1-AS2, KLHL6, ENSG00000289971, MAEA, AC104066.4, LOC100419046, SHROOM3, ENSG00000290022, ANKRD33B, AC008937.1, ENSG00000276309, FAM174A, FAM174A-DT, KCTD16, SPARC, SFXN1, SCGB3A1, MTCH1, XPO5, POLH, CFAP69, ENSG00000289836, PTCD1,
AOC1, ZNF596, ENSG00000223508, AC004908.2, LOC107986935, YTHDF3, ENSG00000270673, IMPA1, PTDSS1, ENSG00000289338, EXOSC4, ENSG00000290230, ENHO, PTAR1, PSAT1, TTC16, FAM120C, SNX12, AL023877.1, SMIM10L2B, ENSG00000236491, ENSG00000283040, GNB1-DT, PRDM16, HES2,
LINC01778, KHDRBS1, OSCP1, MFSD2A, ZSWIM5, OSBPL9, HOOK1, LINC01145, DPM3, KCNK2, TSNAX, TSNAX-DT, TSNAX-DISC1, ENSG00000287856, HEATR1, FH, SCCPDH, ZNF669, USP6NL, USP6NL-AS1, ITGB1, TMEM26-AS1, ADO, CCAR1, LOC642361,
AL390786.1, BLOC1S2, FBXW4, SORCS3, PPP2R2D, ENSG00000226900, AP006621.1, MS4A7, MS4A14, LINC02761, WNK1, CDKN1B, PYROXD1, ENSG00000257489, GOLGA2P5, SPRING1, AC083806.3, RFC5, ENSG00000247373, BRI3BP, COL4A2, COL4A1, TFDP1, OR6J1, VCPKMT,
PPP1R36, GSC, ENSG00000285205, ASPG, ENSG00000259378, GLDN, RBPMS2, LOC105370969, ZNF500, DNAH3, LDAF1, SBK1, CIAPIN1, COQ9, COTL1, AC092723.5, GLTPD2, SLC25A35, ENSG00000289984, NT5M, ENSG00000278918, RPL23AP75, SNX11, SMARCD2, MAP2K6,
SLC39A11, TMEM235, SLC26A11, SGSH, PYCR1, METRNL, PTPN2, FECH, MBP, MIR4745, NCLN, TEKTIP1, OCEL1, ZNF738, ZNF530, AC009242.1, WBP1, TLX2, ENSG00000232594, ENSG00000224869, SLC40A1, MOB4, IGFBP2, NRSN2-AS1, TBC1D20,
BANF2, EIF2S2, IFT52, Z98752.4, CD40, KCNG1, AL450469.1, ZNF512B, BTG3, ITSN1, PKNOX1, LINC01679, ATXN10, ENSG00000235338, ENSG00000265028, ENSG00000272554, DUSP7, ST3GAL6, PFN2, HTR3E-AS1, DNAJB11, TBCCD1, AC139887.1, UGT2A3P7, AC078850.2,
FAM218A, MTRR, FASTKD3, ENSG00000250099, AC010307.3, PKD2L2, ENSG00000250159, B4GALT7, ALDH8A1, ABRACL, RBAK, RBAK-RBAKDN, KLHL7, ENSG00000230658, ENSG00000278708, LINC03006, ENSG00000277583, TMEM178B, C8orf48, SCARA3, RPL5P22, MAK16, AC113143.3, MTERF3, STK3,
MED30, GRINA, ZDHHC21, RECK, MIRLET7A1HG, MIR23B, ENSG00000229582, MIR548AW, ENSG00000272679, CLDN34, LAS1L, KIF4A, PDZD11, ZMAT1, AC244197.2, PEX14, ALDH4A1, ELOA, AL445648.1, MIR552, ZMYM1, GRIK3, ENSG00000288804, JTB, JTB-DT,
UAP1, ENSG00000259788, ENSG00000236773, ENSG00000288922, TET1, AL360182.2, ACSL5, IFITM3, EPS8L2, SBF2, RAB3IL1, SCGB1D2, B4GAT1, B3GNT6, NDUFC2, NDUFC2-KCTD14, PLBD1, PLBD1-AS1, INTS13, FGFR1OP2, RND1, PRPH, KRR1, ATXN2-AS, ENSG00000278872,
ALG11, NPAS3, ISM2, BEGAIN, CDC42BPB, IGHVII-15-1, LINC03034, AFG2B, GABPB1-IT1, GLCE, SIN3A, TSR3, GNPTG, DNASE1L2, AC009065.1, ENSG00000260908, LOC101928215, TENT4B, ANKRD11-AS3, TLCD3A, PIGL, PIGS, AC018521.2, HOXB6, CALCOCO2,
ANKRD40, ARSG, AC127496.3, NARF, NARF-AS2, LINC01925, LAMA1, ABHD3, RMP24, ENSG00000278986, LIPG, MBD1, ZNF532, CDH20, PWWP3A, ADAT3, SCAMP4, GNA15, LYL1, CEACAM8, PLA2G4C-AS1, HSPBP1, KIF3C, SLC35F6, ENSG00000233723,
C2orf81, METAP1D, GTF3C3, ABI2, MIR6811, STK35, AL160411.1, ENSG00000280229, TTLL9, BPIFA2, CEP250, RNU6-937P, AL389889.2, ENSG00000213885, AP001341.1, GART, SON, TIMP3, APOBEC3H, PRKAR2A, PRKAR2A-AS1, BSN, BSN-DT, NISCH, AC138057.1,
ENSG00000239445, ZBTB20, NME9, EIF2A, RAP2B, DHX36, KPNA4, KRT8P12, PIK3CA, UBE2K, SHISA3, STAP1, RNU1-36P, ENSG00000196656, ENSG00000248337, H3Y1, KGD4, OTP, MIR2277, ENSG00000287180, PPP1R3G, FARS2, LYRM4, BMP6, ENSG00000237786,
LINC02828, H2AC10P, H2BC10, ENSG00000290789, BTN2A1, SNAP91, UBE2J1, GPR63, HMGB3P18, ENSG00000289871, MYB, ENSG00000270419, AMZ1, HOXA13, ADCYAP1R1, BCL7B, ZP3, CROT, TP53TG1, ENSG00000273623, ENSG00000276185, ENSG00000225795, ENSG00000223595, RAB19, EZH2,
RNY1, ENSG00000284603, ESCO2, MIR4469, EFR3A, MAHAC, ALOX15P2, AOPEP, AL157936.1, DENND1A, WAS, ENSG00000238290, EXOSC10, ENSG00000230337, UBIAD1, EPHA2, ATP13A2, ENSG00000288636, ENSG00000259984, SLC30A2, AL391650.2, SYTL1, SESN2, RRAGC, RRAGC-DT,
SMAP2, C1orf210, COX6CP13, DNAI3, RPL36AP11, ETV3, AL590408.1, LOC124900414, CNIH3, CNIH3-AS2, LGALS8, CEP55, SCD, OGA, KCNIP2-AS1, ABRAXAS2, SIRT3, PSMD13, SMPD1, NRIP3, NRIP3-DT, EIF4G2, LOC101928053, ENSG00000290083, GAS2,
CCDC179, PDHX, APIP, ENSG00000254792, IL18, KCNA6, SSPN, ENSG00000256378, RNU6-400P, EIF4B, PA2G4, LRP1-AS, AC016152.1, DIABLO, SLC7A1, SOX1, TXNDC16, KIAA0586, ACTN1-DT, TRAF3, MARK3, SNORD115-34, MAPK6-DT, ONECUT1, ADPGK-AS1,
ENSG00000290667, CFAP161, FAM174B, LOC124903629, LYRM1, LOC124903670, MAPK3, CDH3, ENSG00000166848, FOXF1, VPS9D1, PELP1, PELP1-DT, KIAA0753, LOC122526780, TXNDC17, CRYBA1, TAOK1, MIR4523, AC023389.1, AC006441.4, STAC2, AC003070.1, AC127496.6, LPIN2,
GATA6-AS1, INO80C, ENSG00000267140, ENSG00000289891, SETBP1, ZNF561, ATG4D, AC004257.1, ITPKC, CALM3, ENSG00000269403, MIR935, ZNF784, DDX1, MFSD2B, ENSG00000276087, ATRAID, ACYP2, ENSG00000289615, WDR54, ENSG00000159239, RTKN, CCDC138, ENSG00000231240, GALNT3,
ENSG00000289296, PARD3B, LOC124906119, SP110, UBE2F-SCLY, AL354824.1, BMP7, LAMA5, ARFGAP1, MAP3K7CL, DOP1B, PSMG1, AP001046.1, ITGB2-AS1, MIR3199-2, MIR3199-1, KCTD17, GGA1, SUN2, PARVB, LOC124906209, DYNC1LI1, CLASP2, LOC105377043, IP6K1,
GLYCTK, C3orf38, MARK2P19, HPS3, ENSG00000240429, PPP1R2, AC069213.1, SDHAP2, LRCH3, RBM47-AS1, RN7SL218P, HSD17B11, CCSER1, C4orf33, GPBP1, ENSG00000289152, ENSG00000247993, SLC25A48, GRPEL2, ENSG00000285736, DUSP22, SSR1, PHACTR1, RPP21, CDC5L,
QKI, MIOS, ENSG00000272894, TAX1BP1, TAX1BP1-AS1, SEPTIN7-DT, ENSG00000227910, NAPEPLD, ZC3HC1, CLN8, KBTBD11-OT1, MSRA, AC034111.2, FDFT1, NKAIN3, RALYL, TP53INP1, ENSG00000250727, AC109322.1, GPAA1, CTNNAL1, FBXW2, B3GALT9, PDCL, AL360268.2,
ENSG00000238058, GCNA, HDAC8, ENSG00000285547, GPRASP2, ARMCX5-GPRASP2, DUSP9, DDX11L17, RNU6-1099P, LOC400748, IQCC, ENSG00000224066, FAM167B, UROD, HECTD3, PIK3R3, RNF11, DOCK7, ACADM, ENSG00000230863, RN7SL653P, AL121999.1, EMBP1, AL592494.2, POGZ,
MEX3A, ABL2, LBR, RNA5SP77, RNA5SP19, ENSG00000290683, LOC101929073, ENSG00000290843, GOLGA7B, GOLGA7B-DT, CCDC186, MIR2110, ENSG00000255270, CD44, CD44-DT, ZBTB3, SCYL1, ALG9, FLI1, REDIC1, ENSG00000289854, METTL1, EEF1AKMT3, ENSG00000257921, KRT18P60,
AC078922.1, PHETA1, FOXO1, AKAP11, TM9SF2, DHRS4L2, BMP4, PAPLN, ENSG00000259687, SPTLC2, ENSG00000290886, TP53BP1, GABPB1, SEMA7A, EDC3, ENSG00000258611, SSTR5, CCDC154, DNAAF8, ANKS3, CLEC16A, DCUN1D3, PRRT2, ENSG00000280893, PYCARD,
RBL2, AC010542.4, TK2, ZZEF1, CYB5D2, MYH10, FLCN, ENSG00000264187, SACK1G, RPS7P1, AC068025.1, SMARCE1, AC073508.3, CBX1, FLJ40194, DCAF7, ENSG00000288894, USP36, RAC3, MIR4526, RPL23AP77, LOC100422053, SEC11C, ENSG00000266844, AC114341.2,
MBD3, CRLF1, ENSG00000213999, ZNF430, ENSG00000267142, ZNF225-AS1, ZNF225, MIR1323, VSNL1, ENSG00000217643, LINC02898, PNO1, DNAAF10, KCNIP3, ANKRD36C, COX5B, RANBP2, SLC30A6P1, TFCP2L1, CSRNP3, ENSG00000225182, DLX2, DLX2-DT, RNPEPL1, LINC01730,
NINL, RBL1, AL136172.1, LOC105372668, SRMS, DSCAM, UBE2L3, SEC14L2, NFAM1, STAC, FYCO1, NPHP3, NPHP3-AS1, NPHP3-ACAD11, AC080128.2, LINC01391, THPO, EHHADH, TRMT44, PACRGL, ENSG00000180610, AC098587.1, HADH, SCLT1, RAB3C,
ENSG00000285804, MTX3, PGGT1B, AC008494.3, PRRC1, SAP30L, RNF145, STC2, ENSG00000251670, MIR4634, ENSG00000287265, BPHL, PGBD1, MUCL3, SLC17A5, KIF25, ENSG00000229921, MIR4648, CYTH3, RUNDC3B, LOC128031837, ENSG00000288640, ENSG00000226962, TMEM140, KDM7A,
KDM7A-DT, TCAF2, DOK2, LOXL2-AS1, NSD3, AC087623.2, ADAM9, SMIM19, AC009686.2, LOC100420057, ENSG00000235148, TOPORS, ENSG00000288684, UBAP2, ENSG00000288949, RN7SKP114, FAM219A, TOMM5, ENSG00000256966, ENSG00000232815, QNG1, XPA, PTGES2, DYNLT3, RAB40A,
NRK, PGRMC1, NKRF, UPF3B, ZMYM4, PPIH, MMACHC, CCDC163, DOCK7-DT, LINC01359, AMIGO1, LAMTOR5, OTUD7B, NAXE, COP1, RGS16, DDX59, DDX59-AS1, DYRK3, DYRK3-AS1, NTPCR, ARID4B, LINC02897, GDI2, ENSG00000235924,
SLF2, AL138762.1, BCCIP, UROS, LGR4, LGR4-AS1, SLC43A1, B4GAT1-DT, CDK2AP2, SRSF8, ENSG00000254935, HEPACAM, ETS1, MIR6090, THCAT155, CD27, AC018653.3, BMAL2, PCED1B-AS1, LINC02356, BRAP, ACAD10, HECTD4, PEBP1, LINC02826,
FLT1, ENSG00000279393, MIR5006, RPL21P110, SLC7A8, GNG2, PLEKHD1, NPC2, ISCA2, RPS6KL1, RIN3, ENSG00000259700, ZNF280D, AC103691.1, SCAMP2, ENSG00000246877, ST20-MTHFS, ENSG00000288604, ENSG00000258785, ARRDC4, TTC23, CAPN15, PRR35, UBALD1, LOC646828,
PHKG2, RNF40, CFAP119, TRIM72, CBFB, SLC7A6OS, PRMT7, PDXDC2P-NPIPB14P, PDXDC2P, ENSG00000290709, MIR212, MIR132, SPNS2, ENSG00000265574, TMEM98, IKZF3, GHDC, RHBDF2, AC111170.2, NPLOC4, FN3KRP, AP005131.1, CTDP1, CTDP1-DT, ENSG00000267751,
LINC00662, LINC02987, AC011524.1, GPATCH1, FBL, CCNP, ZNF428, GEMIN7, ZC3H4, SACK1E, SNORD34, MYBPC2, RDH13, GAREM2, GALM, ENSG00000226819, MRPL53, CD302, AC009961.4, CIRSR, SCRN3, GPR155, ENSG00000226853, AGPS, AGPS-DT

Transcription factor: CTCF (CCCTC-binding factor)
